Relations of Homo sapiens CEP70 in MSigDB transcription factor motif sets, through Pathway Commons

CEP70 has its expression controlled by EGR1; EGR4; FOXA1; RUNX2; SP1.